Organism: Sus scrofa
Source: Gene Ontology annotations
Aspect: biological process
Evidence codes: IEA electronic annotation; ISS sequence or structural similarity

Genes annotated directly (2):
- AKIRIN2 (akirin 2): involved in, ISS
- IPO9 (importin 9): involved in, IEA

GO term: proteasome localization
Any process in which the proteasome is transported to, or maintained in, a specific location.
Identifier: GO:0031144
Synonyms: establishment and maintenance of proteasome localization; proteasome localisation
Parent terms: is a protein-containing complex localization
